# A2780

Organism: Homo sapiens
Source: Harmonizome dataset Klijn et al., Nat. Biotechnol., 2015 Cell Line Gene Expression Profiles
Set type: cell line
Association: gene-cell line associations by differential expression of gene across cell lines
Measurement: gene expression by RNA-seq

Human ovarian carcinoma cell line. (BRENDA Tissue and Enzyme Source Ontology, BTO_0002549)

High expression (1393):
SHISAL2B, TBC1D32, ZFHX3, MSH6, RNF2, DHX9, CEBPZ, SSB, GSTCD, NOL11, UACA, LRPPRC, HSF2, NR2C1, GREB1L, RMDN2, RSU1, TPR, AHCTF1, XPO1, WDCP, SPAST, PPWD1, PBX3, ZNF638,
VMO1, HAT1, CORIN, FGFBP3, CEP78, NUP133, SH3BGR, DDX46, SNX7, MEIS3, SMC6, C1orf54, ZNF654, BIRC6, HSPA4, SIX1, LOC100505991, NLGN3, BMPR1A, MT-ND5, HEATR1, FAM217B, GTF3C3, SOCS2, LRRC74BNL,
TBR1, ATL2, GLA, FBXO11, ARMCX3, TET2, HOMER1, RDH10, CDK1, IPO7, SIX4, CCAR1, CCDC121, NFXL1, HOXC6, COIL, FZD3, ZMYM3, RRP15, PRPF40A, XRCC5, FUT2BP, UBE2K, BCLAF1, HACE1,
MATR3, IGF2BP1, DDX59, PYGM, ARMCX6, SLC35G1, ANAPC1, ZNF398, ZNF354B, RNFT1, WDR75, BOC, SMARCAD1, GLT8D2, ANKRD26, ABI2, ORC2, LMNB1, UBP1, SRBD1, HOXB9, NAALAD2, DLX2, RMP64, CFAP221,
TRMT1L, CD160, RBM27, THRAP3, STRN, PARP11, DHX57, DTL, PDE4C, SMARCA5, TTC27, IFT88, ZMYM4, HNRNPLL, LOC100506674, SLC30A6, TLE4, CCDC138, MTA3, ARMC9, PPIG, XPO4, DIXDC1, CHD1, RSPH9,
NEMF, TBC1D5, BPTF, SPRY1, GXYLT1, ATG10, TIMM17A, SCAF11, DDX3X, SUPT16H, MT-TC, PRIMPOL, MT-TY, ZNF37A, EMP1, MEIS1, MAP2K6, PSME4, KIF14, OSGEPL1, KCTD20, WDR43, SMARCA1, PRRC2C, PPID,
DYNC2H1, SLAIN2, IARS2, AQR, CLASP2, DOCK1, CEBPZOS, NUS1, CTDSPL2, TMEM220, HNRNPK, ASB3, EXOSC9, MSH2, BRIP1, GPR75-ASB3, DLX1, BCORL1, SNORA33, MBLAC2, GLMN, STAU2, ZC3HAV1L, IDE, HNRNPU,
ZMYM1, KHDRBS1, ANAPC4, NT5C1B-RDH14, MTNAP1, LCA5L, MT-ATP6, GSTA4, SKIDA1, IPO11, PRG4, SLIT2, HNRNPC, LIN9, CDC73, ANKRD40, SNORD101, NR6A1, THADA, SREK1IP1, ZNF695, MEIS2, LOC100289092, THUMPD2, ANGEL2,
CENPE, FERMT2, PPM1N, FGF11, TUT4, UBE3A, NAA35, SIDT2, INTS2, RDH14, PCGF6, ETAA1, POGLUT3, DMC1, PIGC, RTF1, NUCKS1, SRSF1, TRPC1, CA14, HTR7P1, SPHAR, FLJ41757, METTL8, TARDBP,
SOS1, DDI2, ZBTB8A, BRWD3, GRIN3A, HACD3, DDX1, WDHD1, PIP5K1A, N4BP2, SRRM1, DICER1, CNTLN, TXK, TMEM167A, KIF11, RBMXL1, CCT8, TIGAR, SPRY2, SNRNP40, MIB1, FAM20B, PPA2, CAND1,
USP46, PPM1D, DRC8, MAP2K4, TET1, TYW3, FBXO22-AS1, FBXO22, CA11, ANKRD31, TOMM20, GUF1, FAM228B, LIN7C, EXTL2, FOXN2, NDUFAF7, ZNF770, DDR2, TAF1B, RBFOX2, RIOK2, DACT3, ZC3H15, RPS6KB1, SNX16,
GPATCH2, XPR1, BTRC, SELENOI, ZNF670-ZNF695, DZIP3, STXBP4, LGR4, ABCA11P, ANP32E, SENP6, MIR3658, DNA2, TCERG1, IPO5, LOC731605, HTR2B, ORC3, ARV1, PRP4K, RIF1, TP53BP1, CLHC1, SATB1, KBTBD6,
UBE4B, ABHD17B, TUBD1, FANCL, PPP1R3D, SPOCK2, DNAJB14, CDC7, GTF3C2-AS1, HSPH1, POC1B-GALNT4, GTF3C2, TNPO1, MTIF2, ADNP2, TBCE, ZRANB3, GTPBP8, QSER1, SAXO2, SF3A3, USO1, MEIOB, ALDH7A1, GALNT4,
ARL5A, KYAT3, CSTF3, ATP6V1E2, FLVCR1, GPHRA, MFSD8, NDC1, C3orf38, STOX1, ARPP19, USP46-DT, RHOBTB1, TTC21B, LINC01140, U2SURP, MTND2P28, FAM171B, YTHDC2, NBR2, ICA1L, BRCA2, INTS3, MCM10, ZNF286A,
GEMIN6, ASPM, METAP2, DONSON, HEATR6, CBX8, DLAT, TMEM41B, MID1, PAFAH1B2, PHF3, BCL9, PLEKHA8, MIR573, E2F5, POFUT3, ZNF846, SMG8, HNRNPDL, ARMCX3-AS1, ELOA-AS1, API5, SKIL, AIDA, KDM4D,
PRDX3, SLC25A15, RBM26, ORC4, SMCHD1, ZNF141, FSAF1, RSL1D1, TTC3P1, STON1-GTF2A1L, LTN1, SPCS3, MISO1, POLR2B, DEPDC4, SNORD42A, PPAT, MCMBP, PTCH1, LOC100507346, SEC24B, SLC30A4, RIMKLB, PIGF, MKLN1,
HELLS, POC1B, PSMD5, DDX42, BBS4, ZNF391, MPP2, CACYBP, ZFP62, KMT2A, XRCC6, GLI1, NSL1, C22orf15, SEC61A2, LEMD3, TIA1, PAICS, LOC100652768, RNU7-1, KPNB1, STON1, CCT4, IPO9, AASDHPPT,
ELOVL6, MRPS27, GTF2H2, ZNF586, MT-ND4L, COLGALT2, MDH1B, SANBR, CPT1C, GNAL, SIRT1, PRRT2, TERF1, TTLL4, GTF2H2C_2, ZNF670, CHD1L, DEPDC1, GTF3C4, NPM1, USP45, ELOA, RBM25, GCFC2, FBXO16,
HAUS6, NAE1, DDX6, MIER3, CLTC, EIF1AX, NAA15, ZNF280D, GTPBP4, SNORD100, STIP1, PDE3B, THAP7-AS1, CASP8AP2, G2E3, TM9SF3, ASCC1, LOC100129033, R3HDM1, APPBP2, KIAA1586, DCAF17, RCOR2, ERCC6L2, MTR,
TAF5, ENO3, BOLA3-DT, ITGAV, CEP135, NAA16, SEPTIN2, SRP68, GTF2H2C, CCT3, RANBP17, ERCC6L, TIGD2, BAZ1B, CHMP2B, FBXO30, CHD9, LRRC58, SETD2, CDC14A, CDC27, MTREX, PRDX6, HSP90AB3P, METAP1D,
MAP3K12, CCNG1, SCAF8, SEPTIN11, NIPAL1, HELZ, RTBDN, KBTBD7, RAD21, PBX2, DHX40, GTF2H3, GPR135, CDC25A, GAREM2, GPN1, NUP54, HECTD2, PRKD3, TMEM88, SOAT1, BCAS3, KLHL27, ANXA2R, SEC23A,
FLJ37201, HNRNPM, DCUN1D4, ST13, GAPVD1, KPNA5, LMOD1, TOR1AIP2, ATF7IP, RTN2, SUCO, FAM185A, COPS2, IFT81, TIMM21, RND2, WDR35, SEC23IP, HNRNPR, PKN2, C5, PIH1D2, MNAT1, BRCA1, IKZF4,
LINC01011, ZNF425, PSIP1, BCKDHB, NUP160, GTF2E1, UBTD2, POU2F1, CETN3, SAMD8, ENKUR, ZC3H12B, INTU, CUL5, CAMSAP2, USP34, GNPAT, SLC16A1, HSPD1, PIANP, USP27X, SNX27, TDRD3, DNAH14, MRAS,
LOC100507306, CEP290, MED6, B3GALNT2, ZFYVE16, MIR621, SCML2, UROS, SASS6, RAD50, DNM1L, DARS2, SETD5, KLHL8, NBDY, MCPH1, RNF170, KATNBL1, UPF2, CSNK2A3, KDM6A, DNAJC16, PUM2, ZFP30, SRSF7,
SUMO2, PHF13, UBE2N, TSTD3P, S100PBP, NASP, TSNAX, PARD6G-AS1, CEP192, CFAP206, NPHP3, ACACA, JAM3, LMO4, TASOR, PTGES3, CATSPERE, L2HGDH, CCDC88A, ZMYM2, CPSF2, SPRTN, ANK3, IFT38, EEF1AKMT2,
C10orf88, CHEK2, DNAJB7, RAB23, RSPH4A, STAC2, EIF3A, PURA, ZNF596, ZYG11B, MT-TE, ASXL2, TBKBP1, LDHC, PUS3, LRP4, NUP58, CHD8, CHM, CLUL1, SLC6A16, ZNF180, LOC100287015, PRR14L, DCP2,
ZNF561, GEMIN5, DDX39B, SETD9, TSPYL1, CEP162, RABL2A, GSPT2, CCDC117, ATP6V1G2-DDX39B, CEMIP2, HSP90AB1, ADAMTS6, PCOLCE, TUBGCP5, PCNX1, TLK2, STYX, OCIAD1, HS2ST1, ZKSCAN2, MT-ATP8, WWC2, DMXL2, MIR1915HG,
SNORD80, SNORD81, FUNDC1, SETX, KCTD3, ANKRD17, TASOR2, PPP1CB, SUPT20H, ZNF268, WDR12, FANCD2OS, SNORD75, TAMM41, ERCC6L2-AS1, MSH3, WDR33, METTL5, PIK3C2A, RAVER2, HIBCH, BTBD8, CUL3, ZNF644, BMS1,
CCNJ, CRYZL1, PNRC2, MERTK, ZNF709, FANCD2, TOP2B, HDGFL3, NUP188, FGF7P3, CARNMT1, UBAC2-AS1, TUG1, AS3MT, PPP3R1, ODR4, ICE2, SERTAD3, METTL2A, LRP4-AS1, ZNF37BP, TNNT1, FKTN, CDC23, ZNF507,
LARP4, PSMD1, RCN2, PTPN13, SRSF3, RAB11FIP2, ZFC3H1, SMAD5, NHLRC2, METTL6, ANP32AP1, CSNK2A1, IFT54, SUMO1, ATP8B2, ACVR2B, TRMT10C, FKBP5, RBM12B, METTL25, GTF3C1, ARL10, CCNA2, PDE4D, THUMPD3,
KIAA0753, TCF4, AGBL5, LOC389247, VASH2, CGGBP1, COG2, NAA25, TRAM2-AS1, NOLC1, BCCIP, IGF1R, GFM2, FBXO24, USP13, CKAP2, ZBTB26, AKIRIN1, NUP205, EPOR, MLLT10, NPHP3-ACAD11, AGBL2, FOXO3B, ATP2A1,
MRPL19, DOCK7, LOC257396, USF3, N4BP2L2, PHTF1, RO60, BORCS7-ASMT, OTUD4, IPO5P1, RPL7, ZNF516, GMPS, MIR4426, DPY19L4, MCCD1, PRPF8, KLHL12, ITSN1, C6orf120, NUDT5, SYDE2, MIR1244-2, FRA10AC1, LINC00641,
NUP107, CFAP44, USP32, MEST, SACM1L, POLE2, NUP98, SEC24B-AS1, ACTR8, LOC283887, CNN1, LOC100128164, CUL2, HEATR3, SMNDC1, UBE2G1, VPS54, MSL1, TRIAP1, POLI, DDX10, RNASEH1-DT, ZBED8, PANK1, SLF1,
SNORD78, FAXDC2, RNF8, WAPL, SLC30A9, LINC01061, ASCC3, SS18, SNORD28, CILP2, RBM12, ASNSD1, ATG12, MCM6, IARS1, MRPL42, FIRRM, ZFX, GNAI1, RBBP6, MTX3, PHIP, SF3B6, DTWD1, RAB4A,
S1PR5, ABCE1, NUP85, CYP20A1, B4GALT6, MTF2, POLR1B, LOC440434, AZI2, PDS5A, TAF1A, LOC389765, KAT6B, NES, ZCCHC3, SUGT1, HSPA9, VWA8, KTN1-AS1, CHORDC1, PCOLCE-AS1, PPP4R3B, PRIM1, CCDC74A, CNOT1,
CFAP418, FAM13A, PACRGL, CAP2, ULK4, NUP153, CBX1, CUL1, SSBP2, RHOQ, POGZ, RPP14, MYL9, PPP1CC, LOC100506634, GPHN, C4orf46, RSF1, PPP1R21, FAM135A, ZBTB37, SIMC1, ZNF624, ABRAXAS1, SLC25A12,
CSE1L, TEX10, RAB3GAP2, YTHDF2, DCLRE1A, DESI2, AKAP7, TMEM117, MAP4K3, RPAP2, ZNF567, NAP1L1, DLGAP1-AS1, RPRD1A, CENPF, PM20D2, CCSAP, PROCA1, DYNC2LI1, PRKCH, EIF4ENIF1, LBR, SIKE1, ETF1, TRUB1,
PMS2, EIF4E, PPP2R1B, PDCD6IP, CIP2A, LOC100506286, PGBD2, LIN7B, LATS2, RAB34, FNDC5, RAP1GDS1, ZCWPW2, SESN1, EPOP, NANP, VPS33A, PHKA1, IWS1, RCBTB2, EIF2S3, DHX15, UTP18, CWC27, MIS12,
G3BP2, SACS, NUDT12, LARS2, ELMOD2, CFAP97, CAPRIN1, NUFIP1, RPA2, ALG10B, YOD1, PTCD3, AKAP5, CBX3P2, RFX7, LOC100507634, HDAC2, RAB40B, SF3B1, EIF2AK4, FPGT, TAF1A-AS1, GXYLT2, SHPRH, ZCCHC9,
SHLD2, HDIP1, SLC44A1, MARCHF7, FGD1, OSBPL11, HNRNPA3, PIKFYVE, FAM234B, LOC100507283, EP300, XPNPEP3, TBX10, TAOK1, CBX5, FKBP1B, TRIM13, SLC11A2, UBXN2A, PDS5B, OSBPL1A, FNDC3A, ZNF605, HOMEZ, SNORD30,
NR2F1, LATS1, MFAP3L, PLCH1, SLC4A1AP, SLC8A2, MIR1248, WASF1, PCM1, SKA2, MT-TS1, CPSF4L, SDAD1, TRDMT1, TP53I3, CWC22, LOC100294033, FANCI, ARL5B, MND1, POLR2D, CEP350, UBAP2L, TFCP2, ZBTB24,
FAM161A, LOC341056, HMGXB4, NFAT5, BAG4, RFWD3, SNORA23, FAM227A, GEN1, ZNF91, ZBTB39, MACROH2A2, CCER2, SLC5A6, SNORD18B, ACAD11, ARID3B, BPNT2, DYRK3, SERPINF1, ROCK1, PPP4R2, FBXL4, SPRED2, DCAF6,
MMS22L, RFC1, TNKS2, MTERF2, APLP1, KAZALD1, SMAD9, ZCCHC10, BMI1, JMJD1C-AS1, VRK2, DNAH10, SNORD21, SNRPD1, ZNF271P, PHAX, PEX19, RABL2B, KIF2A, METTL16, FRYL, DBT, LSM6, CNOT7, TSLIG3B,
SYNCRIP, VPS36, HEY1, FAM13A-AS1, ARHGAP19, PDZK1, RNF20, ZNF555, USP14, KLHL23, INTS6L, NIF3L1, GTF2H5, POGLUT1, C19orf73, LOC284600, C18orf54, VHL, CCNE1, ID3, KPNA3, RIBC1, PHOSPHO2-KLHL23, SNORD58C, LOC100507557,
SLC9B2, BBS7, SLC39A10, CTPS2, UBE2D3, PRKAR2A, EEA1, STRN3, DCAF10, SUPT7L, SATL1, NLGN2, ESF1, GART, CCNB3, ZCCHC2, HNRNPD, EML5, TCP1, SRSF5, HEBP1, PHC1, NUDT21, AMD1, SNORD79,
PPIL6, BBS10, KCNIP4, CACNA1G, PHF21A, USP24, PRPF39, KLRG1, NUP155, ZNF280C, ZNF678, CC2D2A, LOC100127974, ANKRD46, CDCA7, KIF15, LOC727896, GCSH, SRP9, DNAJA1, MYH10, MBD5, RC3H1, PAPOLA, ZNF30,
SNORD18A, FASTKD2, ZNF440, RBMX, TCEAL8, ANKRD34A, RDX, TADA1, ARSK, BRMS1L, YES1, CBR4, PTCH2, LOC100507373, NPIPA5, CEP85L, SFPQ, SOCS5, CCT6A, MIX23, MARCHF5, IDI2, COP1, ZNF616, SLC2A3,
ADAM11, GYG2, SLC17A7, RPGRIP1, SUV39H2, RBM34, LCLAT1, MYLK3, ZFTA, ZNF629, CHRNA3, ZNF160, SNORD29, RARS2, HNRNPL, TTC28, RMI1, ARID4B, FASTKD1, HSD17B14, RALGPS2, TEX19, NCBP1, WDR82, ZC3H11A,
DNTTIP2, ZNF518A, MTMR11, FTSJ3, ZNF354A, SRPK1, ZNF260, QKI, STK26, ZNF652, ARID3A, LOC100134822, MT-TL1, PLCXD1, PPIP5K2, SCAMP1, THBS3, ZCCHC8, VPS35L, PRRT1, TEFM, YAP1, NAA40, EYS, TRERF1,
NAA50, GNE, PGAP1, MCM9, MPHOSPH8, FBXO15, PRMT9, SNORD27, MT-TT, LIAS, MT-ND6, RBM20, NOL9, EXOSC8, ICMT-DT, ARSB, SNORD42B, SNORA50A, ANKRD36BP1, TAF11, PTENP1, LUC7L3, NEK9, P4HA1, ODAD3,
MGARP, SRCIN1, BSX, FAM117B, NIPSNAP2, SPAG16, FXR1, TBC1D12, MOB1B, SNORA81, TGS1, MED13, GTF2A1, DSE, GATB, ITGA1, ZNF786, LRRC49, ARID2, CHD4, STK36, SMC1A, C11orf58, MBTD1, XPO7,
SMC3, WDR59, PRKAB2, ZNF281, CKAP5, ZNF467, SMIM13, IER3IP1, LOC643387, SAMD15, TBK1, CPED1, RILPL1, MYOM1, PLPPR3, NUCLEOLIN, ALG10, EVI5, SLC2A4, LIAT1, TFB2M, ZBTB5, RBBP5, SYCP3, CNIH1,
FBXO28, TTI1, XPC, RPP38, EDRF1, CPEB3, NPL, ARHGAP19-SLIT1, POLR3B, VSIG10L, HDAC1, C17orf58, NEK4, ELF2, CENPK, ALG8, PRPSAP2, PUS7, ARID4A, FBXO17, RPRD2, INTS14, WDR19, TNRC6B, ADGRA3,
PPP5D1P, ZNF625-ZNF20, RABEP1, EIF1B-AS1, EXTL3, COMMD3-BMI1, XRCC2, ALMS1, ZSWIM5, ENTPD1, GGA2, MFAP2, ARL13B, ZNF669, RGS16, EME1, MED28, SLC7A2, DDX20, LDB3, TOR3A, APPL1, NOS3, WDR3, EPB41L5,
SRR, BAIAP2-DT, UCK2, CNOT10, PDHB, MRPL45, LANCL1, TRPS1, AGPAT5, BAZ2B, ATP5PD, SOS1-IT1, LIPT2, CEP112, PSAT1, ASB14, RIC8B, SNORD102, LOC153684, KAT7, SNORD77, LOC100130428, CNIH2, GNG10, MBTPS2,
TTC12, RPGRIP1L, DLG2, TMEM253, LOC390806, FRRS1, KNTC1, COQ10A, MTMR9, RIDA, REST, KREMEN2, EIF2B4, AP4S1, METTL13, ABCC6, CNOT6

Low expression (225):
ADORA2A, CUL9, VPS13C, DUOX1, PCGF5, NAGK, HELZ2, ITPRID2, DENND11, FOXD2-AS1, PYCR1, JMJD8, GCA, MAPDA, PARP12, OTUD1, FOXD2, WASHC1, LCMT2, TMSB10, PLEKHM1, JUN, WDR24, RAET1K, CFAP45,
LGALS8-AS1, STUB1, TUBGCP2, IAH1, FAM110A, FBXO6, GCNT7, ARHGAP26, GRK2, TRIM38, ZNF594, IRF5, PMAIP1, YPEL3, HLA-J, SOCS1, RAPGEF3, CRNDE, RNPEPL1, FUT4, MIR4639, LOC100129046, SSNA1, SAP30L-AS1, COASY,
MYD88, LOC728323, ZNF100, SVIP, TPRG1L, GPX1, UBALD2, OTX1, STPG4, NAPA, CHMP4B, ZBTB7A, ZBTB18, GLMP, NPEPL1, CSRP1, LINC01176, ZNF22-AS1, LINC00847, LINC00910, DAP, AKR7A3, MAP3K21, NDUFB7, GCNT1,
P4HTM, RBM42, ADCK5, METRNL, SMIM29, ARID1B, HLA-A, MT1X, TAGLN2, SUN2, QNG1, STX16-NPEPL1, WDR83OS, MROH1, SIRT6, UBXN6, DUSP8, EEF1D, CD27, OSTF1, KIF13B, EXOC3, PDLIM1, ABTB1, R3HDM4,
CARD19, PIM3, BDH1, USP30-AS1, PYGB, STAT3, RETREG2, ADRM1, LINC00957, CC2D1A, ZMIZ2, CNPPD1, ZNF747, FBXL6, PHEX, FOXP1, MYLIP, USP43, SNX19, SSH3, SGPP2, OS9, GMEB2, COX6A1, USF2,
EHD1, ATG101, NOS1AP, AGAP11, LOC100287290, ZSCAN16, PCNX2, KLHL36, LMO7, MAF1, GMIP, CPEB2, FBXO48, RTF2, MIRLET7BHG, LOC100507131, HSPA2, OGDH, YIPF2, SH3TC1, PNPLA8, PISD, NABP1, MFSD6, CYB561A3,
AFTPH, LOC100506870, NEDD9, ZFYVE28, MAFK, COQ4, EIF4E3, DNAH12, ZNF512, DNAJC5, CEBPB, PALM2AKAP2, MIR4658, SLC3A2, SHARPIN, SBNO2, PARP10, TRIB3, MIR4315-2, ZNF559, KLF4, LSMEM1, TTLL13, EPM2AIP1, RALY,
ACP5, MAST4, SLC52A2, HTRA2, APBA1, LITATS1, TMEM238, GRN, RAB1B, MON1B, TBC1D2, GDPD5, PTGER4, ENC1, MVK, ARHGAP18, HSF1, PRR34-AS1, SELPLG, HLA-G, BMAL1, CTSD, ATXN1, WNT4, NFIL3,
SHB, CDKL5, TRIM47, GRHL1, NR1H2, IL15, LOC100129104, MOB2, SLC23A3, NUDT22, ST3GAL1, YIF1B, CPTP, ATF3, ZNF785, DHRS1, COX8A, PDE6G, GUK1, CIDEC, ZFAND2B, SLC35H1, PLPP3, SLC25A27, RASA4CP
